# Highly expressed in Smooth muscle cell brain

Organism: Rattus norvegicus
Source: miEAA, Cellular miRNAome Highly expressed mature

microRNAs (10):
rno-miR-92a-3p, rno-miR-127-3p, rno-let-7f-5p, rno-miR-30a-5p, rno-miR-21-5p, rno-miR-99b-5p, rno-miR-100-5p, rno-miR-22-3p, rno-let-7c-5p, rno-miR-143-3p
